Gene list: Intracerebral Hemorrhage MP:0001916
Species: Mus musculus
Database: Enrichr library MGI Mammalian Phenotype Level 4 2024
Set type: genes associated with a phenotype
Resource: http://www.informatics.jax.org/

Genes (25):
Apaf1, App, Casp9, Cfh, Cog6, Col4a1, Commd9, E2f5, F3, Fbln1, Cycs, Hsf2, Itgav, Itgb8, Mapk7, MORC2, Msi1, Plat, Psen1, Rhbdf1, Ssr2, Syk, Usp18, Vkorc1, Ybx1
